Structure: CNMamide neuron
Species: Drosophila melanogaster
Database: Alliance of Genome Resources curated wild-type expression
Description: Any neuron (FBbt:00005106) that is capable of some peptide hormone secretion (GO:0030072) and expresses CNMa (FBgn0035282).
Identifier: FBbt:00048049
Synonyms: CNMa neuron
Parent terms: is a peptidergic neuron; is a neurosecretory neuron

Genes expressed here (1):
- CNMa (CNMamide): (adult stage, in situ reporter) PMID:35181671
